positive regulation of DNA biosynthetic process (GO:2000573)
Rattus norvegicus, miEAA, GO Annotations indirect mature

microRNAs (9):
rno-miR-203a-3p rno-let-7a-5p rno-miR-29b-3p rno-miR-18a-5p rno-miR-25-3p rno-miR-92b-3p rno-miR-150-5p rno-miR-29a-3p rno-miR-30c-5p
